nuclear type mitochondrial complex I deficiency 33
Rattus norvegicus, Rat Genome Database disease ontology annotations

A nuclear type mitochondrial complex I deficiency that has material basis in homozygous or compound heterozygous mutation in the NDUFA6 gene on chromosome 22q13.2.

Identifier: DOID:0112097
Synonyms: MC1DN33
Parent terms: is a autosomal recessive disease; is a nuclear type mitochondrial complex I deficiency
Evidence codes: ISO sequence orthology

Genes annotated directly (1):
- Ndufa6 (NADH:ubiquinone oxidoreductase subunit A6): ISO from OMIM; ISO from ClinVar PMID:25741868
